GO term: phosphatidylethanolamine biosynthetic process
Species: Homo sapiens
Database: Gene Ontology annotations
Description: The chemical reactions and pathways resulting in the formation of phosphatidylethanolamine, any of a class of glycerophospholipids in which a phosphatidyl group is esterified to the hydroxyl group of ethanolamine.
Identifier: GO:0006646
Synonyms: phosphatidylethanolamine anabolism; phosphatidylethanolamine biosynthesis; phosphatidylethanolamine formation; phosphatidylethanolamine synthesis
Parent terms: is a phosphatidylethanolamine metabolic process; is a glycerophospholipid biosynthetic process
Aspect: biological process
Evidence codes: IBA biological aspect of ancestor; IDA direct assay; IEA electronic annotation; IMP mutant phenotype; ISS sequence or structural similarity

Genes annotated directly (9):
- ETNK1 (ethanolamine kinase 1): involved in, IDA PMID:11044454; IBA; IEA
- PCYT2 (phosphate cytidylyltransferase 2, ethanolamine): involved in, IMP PMID:31637422; IEA; IBA
- CEPT1 (choline/ethanolamine phosphotransferase 1): involved in, IDA PMID:10191259; IBA; IEA
- PISD (phosphatidylserine decarboxylase): involved in, IMP PMID:30488656; IMP PMID:30858161; IBA; IEA
- ALOX15 (arachidonate 15-lipoxygenase): involved in, ISS; IEA
- ETNK2 (ethanolamine kinase 2): involved in, IBA; IEA
- SELENOI (selenoprotein I): involved in, IDA PMID:17132865; IMP PMID:28052917; IMP PMID:29500230; IBA; 1 more
- CHKA (choline kinase alpha): involved in, IDA PMID:19915674; IBA; IEA
- CHKB (choline kinase beta): involved in, IDA PMID:19915674; IBA; IEA
